Disease: propionic acidemia
Species: Homo sapiens
Database: Rat Genome Database disease ontology annotations
Description: An organic acidemia that involes a nonfunctional propionyl CoA carboxylase affecting conversion of amino acids and fats into sugar for energy.
Identifier: DOID:14701
Synonyms: hyperglycinemia with ketoacidosis and leukopenia; ketotic glycinemia; ketotic glycinemias; ketotic hyperglycinemia; ketotic hyperglycinemias; ketotic II glycinemia
Parent terms: is a organic acidemia; is a amino acid metabolic disorder
Evidence codes: EXP inferred from experiment; IAGP association of genotype and phenotype; ISS sequence or structural similarity

Genes annotated directly (2):
- PCCA (propionyl-CoA carboxylase subunit alpha): EXP from CTD; IAGP from ClinVar; IAGP from OMIM; 31 more
- PCCB (propionyl-CoA carboxylase subunit beta): EXP from CTD; IAGP from ClinVar; IAGP from OMIM; 32 more
